microRNA set: deoxycytidine kinase activity (GO:0004137)
Species: Homo sapiens
Database: miEAA, GO Annotations indirect mature

microRNAs (25):
- hsa-miR-1244
- hsa-miR-128-3p
- hsa-miR-148b-3p
- hsa-miR-3074-5p
- hsa-miR-31-3p
- hsa-miR-335-5p
- hsa-miR-3609
- hsa-miR-3662
- hsa-miR-370-3p
- hsa-miR-3978
- hsa-miR-4522
- hsa-miR-4712-3p
- hsa-miR-511-5p
- hsa-miR-513b-3p
- hsa-miR-539-5p
- hsa-miR-548ah-5p
- hsa-miR-548az-5p
- hsa-miR-548n
- hsa-miR-548t-5p
- hsa-miR-5692a
- hsa-miR-6830-3p
- hsa-miR-6844
- hsa-miR-6893-3p
- hsa-miR-7152-5p
- hsa-miR-890
